Organism: Canis lupus familiaris
Source: Gene Ontology annotations
Aspect: biological process
Evidence codes: IBA biological aspect of ancestor; IEA electronic annotation

Genes annotated directly (3):
- ANGPTL3 (angiopoietin like 3): involved in, IBA; IEA
- PLD1 (phospholipase D1): involved in, IBA; IEA
- PLD2 (phospholipase D2): involved in, IBA; IEA

Genes annotated directly: involved in, IEA (12):
PLA2G4E, APOA2, PLCG2, PLA2G4F, ABHD6, PLCG1, PLBD2, PLA2G4B, PLA2G4D, ABHD12, PLBD1, PLA2G4A

Further genes annotated to more specific terms (19):
- SMPD4 (sphingomyelin phosphodiesterase 4)
- GDPD3 (glycerophosphodiester phosphodiesterase domain containing 3)
- PLA2G7 (phospholipase A2 group VII)
- ABHD16A (abhydrolase domain containing 16A, phospholipase)
- GPCPD1 (glycerophosphocholine phosphodiesterase 1)
- ABHD12B (abhydrolase domain containing 12B)
- SMPDL3A (sphingomyelin phosphodiesterase acid like 3A)
- PLPP6
- ENPP2 (ectonucleotide pyrophosphatase/phosphodiesterase 2)
- SMPD1 (sphingomyelin phosphodiesterase 1)
- SMPD2 (sphingomyelin phosphodiesterase 2)
- ABHD16B (abhydrolase domain containing 16B)
- GDPD1 (glycerophosphodiester phosphodiesterase domain containing 1)
- PRDX6 (peroxiredoxin 6)
- SMPD5 (sphingomyelin phosphodiesterase 5)
- PLA2G15 (phospholipase A2 group XV)
- SMPDL3B (sphingomyelin phosphodiesterase acid like 3B)
- SMPD3 (sphingomyelin phosphodiesterase 3)
- PNPLA7 (patatin like phospholipase domain containing 7)

GO term: phospholipid catabolic process
The chemical reactions and pathways resulting in the breakdown of phospholipids, any lipid containing phosphoric acid as a mono- or diester.
Identifier: GO:0009395
Synonyms: phospholipid breakdown; phospholipid catabolism; phospholipid degradation
Parent terms: is a phospholipid metabolic process; is a lipid catabolic process; is a organophosphate catabolic process
Child terms with annotated genes: sphingomyelin catabolic process (7); farnesyl diphosphate catabolic process (1); glycerophospholipid catabolic process (18); geranylgeranyl diphosphate catabolic process (1)
